# positive regulation of endoplasmic reticulum unfolded protein response

Organism: Rattus norvegicus
Source: Gene Ontology annotations
Aspect: biological process
Evidence codes: IEA electronic annotation; ISO sequence orthology; ISS sequence or structural similarity

Any process that activates or increases the frequency, rate or extent of endoplasmic reticulum unfolded protein response.

Genes annotated directly (3):
- Ern1 (endoplasmic reticulum to nucleus signaling 1): involved in, IEA; ISO
- Pik3r1 (phosphoinositide-3-kinase regulatory subunit 1): involved in, ISS; ISO
- Shisa5 (shisa family member 5): involved in, ISO

Further genes annotated to more specific terms (5):
- Agr2 (anterior gradient 2, protein disulphide isomerase family member)
- Bok (BCL2 family apoptosis regulator BOK)
- Ptpn2 (protein tyrosine phosphatase, non-receptor type 2)
- Atf6 (activating transcription factor 6)
- Tmem33 (transmembrane protein 33)

Identifier: GO:1900103
Synonyms: activation of ER unfolded protein response; activation of erUPR; positive regulation of ER unfolded protein response; positive regulation of erUPR; up regulation of endoplasmic reticulum unfolded protein response; up regulation of ER unfolded protein response
Parent terms: is a regulation of endoplasmic reticulum unfolded protein response; is a positive regulation of intracellular signal transduction; is a positive regulation of response to endoplasmic reticulum stress
Regulates: positively regulates endoplasmic reticulum unfolded protein response
Child terms with annotated genes: positive regulation of ATF6-mediated unfolded protein response (1); positive regulation of IRE1-mediated unfolded protein response (2); positive regulation of PERK-mediated unfolded protein response (4)
